hel
Homo sapiens, Harmonizome dataset HPA Cell Line Gene Expression Profiles

Human erythroleukemia, established from the peripheral blood of a 30-year-old man with erythroleukemia (AML M6) in relapse (after treatment for Hodgkin's disease) in 1980; cells were described to be capable of spontaneous and induced globin synthesis. (BRENDA Tissue and Enzyme Source Ontology, BTO_0000565)

Set type: cell line
Association: gene-cell line associations by differential expression of gene across cell lines
Measurement: gene expression by RNA-seq

High expression (1280):
ACSBG2, CD200R1, JAK2, MPIG6B, GP1BA, ABHD2, UBR3, HAUS6, TUBB1, EPB42, RCL1, PPP3R1, MYLK4, MLLT3, PDZD8, HINFP, SLC25A37, CTR9, RBIS, RHCE, LRRC75A, ANKRD27, TOPORS, RGS9BP, UROS,
CFAP210, CPOX, TMEM69, MFSD2B, MTSS1, ZDHHC21, EI24, BUB1, RBM39, ESAM, SLA2, PUM3, RPUSD4, CNTLN, KRI1, AK3, SUPT20H, RNF214, LRRC7, ASH2L, RHD, SPC25, HBS1L, GP6, USP33,
BRD10, PSIP1, TMEM91, RANBP6, GTPBP8, SCAP, CD226, RIC1, CLASP1, TSC22D1, CBR4, PLA2G6, RAB6B, UPF2, MYL4, TRAPPC10, MAN2A2, CCDC32, DNAJC6, TRIP12, SLC37A1, STAM, PLCXD1, MYLK3, ETS2,
CHD4, PRKACB, DDHD2, KMT2A, DDX6, RGS9, TMA16, ERMAP, OSBPL8, PTPN11, NBAS, KCNAB1, PCNT, ZNF619, GCOM1, SIK3, YOD1, SON, CFAP45, FREM1, CPAP, PLGRKT, ALOX12, QTMAN, RILP,
NCAPD3, CCT8, PPP1R12A, GSS, TTC39B, MOB1B, DYRK1A, AUNIP, ZPR1, NDUFV3, ZNF175, C2orf66, XPO4, UBR1, TRAPPC9, LDB1, TOP1, CRPPA, RAP1B, SMARCA2, ASIC4, RUNX1, DUSP19, CD36, FOXN2,
CAAP1, RIPOR3, CA13, HBA2, RAB8A, KDR, TACC1, ZNF426, SPTLC2, NOL4L, L2HGDH, LCA5, IL17B, ACRV1, KCNIP2, KEL, URB1, MTURN, FYRD1, USP4, DNMT1, MOB3C, ZNF202, CMAS, MKNK1,
NOSTRIN, SAXO6, PWP2, ATP7B, NSMAF, KSR1, STXBP5, HBA1, MYO3B, TM6SF1, ABCC4, SLC11A1, CMPK2, CHEK1, CNBD2, PHF20, USP24, HLTF, GDPD1, C1orf216, PAFAH1B2, UTP14C, TRIB1, HTRA2, MAPRE1,
PARP15, TMEM217, AKAP19, ZBTB11, CYP11A1, CYB5R4, SLC9A3, NPY1R, SMARCAL1, INO80C, FRRS1, CABP7, RSRC2, BMP2K, NFE2, SMIM12, CDC42, GPR85, DENND4C, PRKDC, ALG11, NR5A1, EXOSC8, POLR2A, CAVIN2,
SMARCC2, SMIM1, TEX2, ABCB9, MPP1, MYZAP, DCAF13, FRG1BP, MTDH, PINLYP, DIP2A, SNAPC3, NMNAT3, KIFAP3, SRSF4, SPTB, KLF1, ARMC8, MAST4, MPHOSPH8, UBXN7, ZNF850, NFRKB, UBE4A, SIRAL1,
ITGA2B, RRN3, STON2, NRGN, USP12, FOXRED1, SLX9, CTSW, SNAP23, HOOK3, GOLGA8R, GMCL1, HTT, USP37, CRBN, CDC37L1, ITSN2, RSU1, VDAC3, GPR158, HERC2, PTGDR2, FEZ1, KIT, SHISA7,
UBASH3B, CCDC171, LTN1, MAGI1, RFESD, DPF3, GCLM, ARHGAP11A, CDH26, SLC40A1, CCDC25, SLC18A2, SOS1, GOLGA8Q, WASF1, ZNF451, STAB1, PLAGL2, PRMT2IP, NDUFB6, PAXBP1, SCARF1, C1orf174, ULK3, MORC3,
HDC, TAL1, CHRNE, TFRC, ECT2L, EPC2, UNC45A, C16orf95, FHL3, CA3, GOLGA8O, PRKG2, NAA80, SCYL2, TDRD3, DMTN, AGPAT5, LTF, BCL6B, ACRBP, NAF1, WNK1, PIK3CB, OBI1, GOLGA8N,
PLPBP, UROD, HELZ, GAD1, OSBPL6, RIF1, GNAQ, LSM14A, ZBTB44, GVQW1, ZNF792, PPP1R9B, STRN, FAXDC2, FRYL, RSAD2, LEPROT, WDR82, TTC31, TFR2, TBPL1, ANKRD55, TIRAP, LANCL3, PLVAP,
MIER1, PICALM, NSD3, SPX, KANSL1, GMPR, PSD2, DMAC1, MAPKAPK3, INKA1, VCPIP1, KLRG1, P2RY1, GINS4, KALRN, LAPTM4B, RBM12B, ANK1, LSM1, MBOAT1, MICU2, PSME4, STAU2, PITPNM2, CDKN2D,
SRSF11, PSMG1, GOLGA8J, YTHDF3, ZNF333, MACO1, GRPEL1, MLLT10, LATS1, ARRB1, IL9R, NCOA2, FAH, HPGD, DNM3, TGFB1, ZMAT5, UBR5, SRPRA, ATP5PF, ZDHHC14, STUM, UBE2G2, GGA3, PIKFYVE,
VASH1, ARCN1, STIP1, TMEM218, GIGYF2, TMEM164, COL6A6, PCCB, ERC1, LYN, NBEAL2, MCM4, ENPP3, RBM19, TF, PIK3CA, CAPN14, CD4, VASP, ZNF562, TSPAN33, HCST, NLRC5, SPATA9, PTDSS1,
BUB1B, MEX3B, TIMM8A, IL7, ARL15, COMMD7, SFXN2, U2AF1, TSPAN32, TEX15, ACAD8, KDM4C, ZNF34, CFAP161, SUSD1, S100PBP, DENND4A, MGA, PROX2, FAAP24, CALB2, EHD3, ADRA2A, MCM3AP, KNSTRN,
MAPRE2, DNAJC28, VIRMA, ZBTB40, TBC1D4, PSTPIP2, GMEB1, AKAP13, ITGB3, PTGER3, VWA5A, ESYT1, GATA2, STT3A, STAR, GART, ST6GALNAC1, INPP5B, KAT6A, OSBP2, CPNE1, SLC4A5, SYNJ1, MED12L, ZNF7,
PDE5A, MFAP1, FERMT3, RUFY1, LTC4S, GLUL, RYBP, KIF2A, CITED2, EPB41, CTTNBP2, RNF168, BUD13, CEP63, SETD2, VPS11, CARD8, SLC45A3, ARMH3, AGO1, DSN1, HK1, TAFA3, MEIS2, GOLGA8M,
HERC1, NCOA1, BAZ2A, CCR4, RRM2, TRMT10B, CASS4, IP6K1, TTC3, PEAR1, GOLGA8T, DAXX, MIP, LRRC8B, ZFPM1, PEPD, SPATA31H1, ZNF721, TBC1D23, ELP6, TAF4, LTV1, KHK, SLC12A6, SUMO3,
MAP4K2, NUP107, RAPGEF2, CCNY, GYS2, PIGU, HEMK2, BACH1, RTN1, RRAGA, GPR75, GOLGA8K, NEK6, ASXL1, PTGS1, ARL6IP4, CCDC62, NINJ2, LAT, RNF6, TIE1, CTNNBL1, GOLGA8H, RECQL5, TMEM163,
DDX39A, NHEJ1, C2CD2L, CDC27, RGPD3, PDE3A, ZNF589, FAM20B, KNL1, MAPK14, RASGRP3, INKA2, ZMYND8, ANGPT2, GTPBP4, RILPL2, CDK17, ZNF385A, SLC25A15, UMPS, ALX4, ANKRD46, TXLNA, ZNF148, NTS,
RNF26, ZFAND2B, PPHLN1, PLEKHA2, STAT5A, LIMS1, RBM14-RBM4, VPS37B, HYAL3, UBA7, RAB35, ETS1, TOE1, PTGIR, U2SURP, ZBTB37, GFOD1, CEP250, SLC24A3, ACKR2, ALS2, SH3BP2, KIAA1586, HMBS, LEPROTL1,
PPIG, NOS1AP, ZMYM5, MLANA, RALY, NUDT19, EIF2S2, BAG4, PCM1, PIAS1, DDX60L, IL27RA, EPS15, UQCC1, PLCB2, SIGLEC11, OTUD6B, CNPPD1, HELB, KIF2C, PPIL3, POP1, ZNF592, LTK, SSB,
FXN, PARD3B, CEP152, GLYCTK, ZBTB49, TNRC6C, DSCC1, ANKMY2, KCNK6, GOLGA8IP, EIF2B5, WBP4, SIGLEC10, OR7D2, FAM76B, TIPE1, CHD5, MYO1G, LRRC32, C2orf76, BRWD1, IL33R, TAF2, IFT46, NLK,
LY6G5C, SLC37A4, ACSL4, ZNF577, HEPACAM2, POMK, APOBR, STOM, GPBP1L1, PKN1, PCTP, ADAT2, AKIRIN1, PSMA7, TPSAB1, ZNF121, RGPD8, RAB38, KMT2B, HS2ST1, MCM10, AGER, SPIN4, CHRAC1, PIGP,
SKA3, CLSPN, ITK, PPM1F, E2F3, ARRB2, ACSM3, GRIK4, NUP43, CLK3, THYN1, STKLD1, TAOK3, MRPS28, VSIG2, TEX56P, PLPP6, MEIS1, ROBO2, AHCY, TONSL, CCDC28B, KEAP1, NCOA6, ZNF597,
LEPR, HACD1, LMO2, DIS3, PHF3, STIL, PRKCQ, NPAT, GRIK5, SUPT5H, MAX, PRMT2, NUDCD1, PNRC2, MTERF2, TRIM28, CLSTN3, PIK3R6, JPH4, PHACTR4, DOK1, DLEU1, NTRK1, SAMD14, PIGY,
LRRCC1, ABHD16B, HNRNPUL2, RBP5, DNAJC11, RFX7, ACTR2, ARHGAP6, LRRC2, CSF2RB, GATD3, TPX2, MTRNR2L2, STIM1, CDKN2AIP, MAP3K5, GAB3, PGBD4, ANGPT1, PIP4K2A, F2RL2, PIM1, NUCLEOLIN, TEC, CHN2,
HSPA8, FAM24B, ALDH1A1, ZMYM4, CDK5RAP1, PSPC1, PEAK3, NDUFAF6, MTG2, GBGT1, ABHD16A, AGPAT4, SRBD1, RHOG, MFN2, LOH12CR2, PRSS36, NDRG3, HEPH, DRC12, PLEK, CHAF1B, GLS, UBP1, DIAPH1,
TNIK, PDE4A, TESPA1, SLTM, METAP1D, GTF3C3, LRTM2, SGMS1, HSPE1-MOB4, ICAM4, USP48, RPAP3, HYOU1, CSK, TGIF2, MITF, RPS25, RBPMS2, NDUFB9, ARIH2, MARCHF7, ILKAP, CDC5L, NUP58, ZFAND6,
IKZF4, SMIM5, SPEN, RBM38, ABCB1, TFCP2L1, ATP2C1, COIL, NUSAP1, TMPRSS3, TUBB4A, PAOX, CRYZL1, KANSL3, HSF1, SUFU, ST3GAL2, DOCK11, LRRC57, SPATC1L, ZNF16, NXF3, RNF8, GBP4, CLCN4,
OAT, MCF2L2, FKSG48, EME1, MYCBP2, FCER1G, CHST2, TRIM21, AMD1, GPAT4, AGAP1, SART3, EFNA3, BTK, RPS10-NUDT3, CGGBP1, PPIF, BRAP, DYRK4, B3GNT7, CAD, USP44, NFYC, CAPZB, CD6,
RLN1, ERMP1, ZMYM2, PRIM1, ZFAT, RNF24, INTS6, NYNRIN, MAGEA1, HIPK2, CD47, FSIP1, SOD1, TFEC, TPST2, TIPE2, RAB37, GUCY1B1, APOC2, NPM2, SNX4, SCIMP, JAK1, IQSEC3, PABPC3,
MSL2, SERPING1, CKAP2L, EML2-AS1, PRKAB1, IFNAR2, MADD, USP45, NR2C2, MARCHF3, HRH4, EBAG9, MAK16, FOXL2NB, APOBEC3C, INPP5D, ITPR1, CNKSR3, CDC25A, ICAM5, ZNF146, ADCY7, CXCR5, DDX60, RAB27B,
GTF2E1, LTBP1, TBC1D22B, TGM5, ACE, C1QTNF12, AGPS, FBLN2, RRP1, TUSC1, ANAPC1, CKAP5, EIF3E, FBXL13, EPOR, MIDEAS, FAM193A, ZC3H4, EIF3H, FAR2, RASGRP4, C14orf39, FRG1, HP1BP3, ALG5,
UBA2, EIF5B, APOBEC3D, PPID, WRN, ATP5F1E, SMG9, NSUN3, PDS5B, RANBP2, ACOT11, AIF1, AMPD2, SLC25A32, GABBR1, ANKRD40, KLHL18, ZNF70, ITGA4, NHLRC4, RGPD4, MYCBPAP, SH2D4B, DFFB, SPC24,
CCNDBP1, PER3, APOBEC3F, MYLK, SS18L1, CLIC2, BIRC6, DCTD, CEP85L, GRAP2, TSLIG3B, LIMS3, FURIN, ACTRT3, FHOD1, LAPTM5, PROSER1, RBM12B-AS1, ZSCAN20, N4BP2L1, ARHGAP11B, TOP2B, RSRP1, ANP32A, IFT172,
FRMD3, FYB1, ZNF33A, CHRFAM7A, EFHC2, C1orf226, CHCHD7, RLN2, HPS1, RNF34, CLDN10, ATP2B2, UBR2, OPA1, CD34, DNMT3B, MDC1, ATP5PO, GPCPD1, ST8SIA6, SQLE, ADGRE2, WDPCP, CRLS1, ZC3H15,
DPAGT1, LDLRAD4, HDDC3, ITPRID2, ENDOD1, CCND3, RSPH1, PDPR, FANCI, LPAR5, MPI, ASAH1, VRK2, CREB1, OGG1, LRRN2, MEF2A, TFAP2E, ETV6, PPRC1, NPL, UNC13D, PRDM10, PCYT1B, IFT25,
BORA, ARMC1, SMC6, C3orf80, TGS1, PLIN1, TTC7B, EIF1B, MSANTD4, CEP57, TSLIG3A, CRKL, INHA, CWC22, PLRG1, FCHSD2, IRAK3, BCL2L11, RAB7A, LACC1, ABHD5, PPP1R8, ZNF614, DPY19L3, CELF2,
CSNK2A3, RAPGEF6, CREB3L2, SLC39A3, CCRL2, TBC1D14, CD96, CRYM, PRPF40A, SYNGAP1, SH3BGRL2, SMARCC1, FES, MTRF1, SPAST, SLC30A3, PIP5K1B, SPN, PABPC1, STXBP2, RMND5A, DCAF1, OXR1, TIAM1, NDUFS1,
XRCC5, HMG20A, BAHD1, CFP, ORC2, LUZP1, ATP6AP1L, TMEM50B, IGFLR1, SNRNP200, NFIB, EFTUD2, TXN2, FPR3, ITGA9, GOLGA8S, ZNF582, PBRM1, MTHFD2, RPN1, FAM78A, TRPC4AP, TCP1, LSM14B, KCNN1,
CORO1C, ATP11B, NAALAD2, RAD54B, RAB11A, ITCH, KCNMB3, CLEC11A, TPP2, SNCA, CCDC7, CNRIP1, USP34, APEH, PDCD10, ARF3, NOP14, ZNF473, MTRFR, ZFC3H1, XK, CCNT1, SF3A3, MTF2, TBXAS1,
TRIM17, CTDSP2, ARHGAP21, F2R, HIGD1A, MED13, ELOVL7, C11orf21, ELF1, NPRL3, HMGB2, RNF144A, MYOZ3, TOPBP1, MLXIP, APOL4, GSTM1, HYCC2, AKAP8L, CNOT9, NUDT4, ATP5MGL, STAT3, TMPRSS15, KIAA0232,
TTC5, PARVB, FOXJ3, GP1BB, DNAJC9, NBN, GJA5, MTREX, TAF8, RAD21, ZNF740, ATAD2, MCTP2, BIN2, FASTKD1, PMS1, APLNR, ZNF407, IGSF11, SHANK3, TUBAL3, MYCT1, ADAMTS3, NAP1L5, SLCO2B1,
M6PR, ERLN, DNAAF3, FAIM2, DDX23, CDCA2, VPS26B, TFDP2, RFX3, NSMCE2, KCNK5, SMIM24, ARPC4, SAMSN1, KLB, PDK1, MOB1A, AAR2, TREML2, SAMTOR, RCOR1, EYA3, ANKRD52, LAMTOR1, SELENBP1,
RASGRP2, NFATC1, DCAF7, SFPQ, MEF2C, PPM1M, MTBP, MTERF3, TGFBRAP1, EEF1AKMT3, SLC10A4, CALHM6, AQR, MRE11, TNF, MCPH1, DDX1, SCRN3, BEND4, RAD54L2, GPR63, PTPN6, MCM2, VPS13C, VPS28,
RBM43, LRRC34, ARHGEF7, MAT1A, MYO1F, PTGES3L-AARSD1, TTN, CFAP97D1, TOM1L1, KCNRG, WBP11, TTC27, H1-5, LYL1, CX3CR1, UBR4, EPHB1, RPS26, SATB2, GTPBP1, PANK2, ARHGAP18, ING2, MGST2, FNIP1,
RUNX1T1, CERKL, GPATCH8, SIGLEC6, PLEKHF2, ZNF445, VPS13B, CHD7, NSUN6, COPS5, CBFA2T3, SLC25A17, DONSON, ZNF283, PHACTR2, SPATA6L, FCGR2A, HEATR5B, BOD1L1, STARD8, CCDC141, MATN1, OPA3, CBL, RIN3,
MYO15B, ASXL2, SHANK1, WDR4, THRAP3, EPSTI1, RIPOR2, GALC, ZNF197, ADPRH, USP20, SZT2, CLYBL, PTGER1, ZFHX2, KCNE3, SERPINB1, CPPED1, OSGEPL1, RGS18, BCLAF1, G3BP2, SLBP, IKBKB, SLC48A1,
C4orf46, LCOR, SNRNP40, ZNF707, ZNF644

Low expression (1656):
PTCH1 GPR157 ADGRL2 PIERCE1 EFCAB10 H6PD PTPN21 MACF1 IL11 SARM1 BAIAP2L1 SERINC2 CCDC74B KLHL9 HDAC9 MARCKS PTPN3 PRNP IER5L TIMP2 SHTN1 VOPP1 GPAT3 SBK1 LAG3
ARL4C P3H2 GPRC5B OLFML2A MAP2K6 CDK14 STC2 SPP1 KIAA0930 ZNF618 PCDH1 SIRT4 MFAP4 BICDL1 PDZD7 MAP7D2 HOMER3 IMPA2 KITLG SLC46A1 EGFR BCAR1 ELF3 PLEKHG5 KHDRBS3
ME1 ATP9A SPSB1 RALGPS2 FOXD4 PTPRS PTPRM RAB11FIP4 CLIP4 PRKCZ PLEKHA1 L1CAM TMEM38A CDS1 SH2B2 PHLDB2 TMED7-TICAM2 LIFR TBC1D16 ERO1A RAPH1 TMEM243 ZNF669 ATAT1 FBXO21
EZR OTUD1 PLXNA1 ZNF558 GPC1 DAPK3 ZNF397 KANK1 LEMD2 AKTIP ALG12 CSNK1E AGTRAP GAA CBX7 SGPL1 TJP1 IGF2R ZNG1A AGAP4 SNX13 COPRS TCTN1 TSR3 CHM
AP4M1 DENND10 PLCG1 MCTS1 CYSTM1 SPATA2 IFT20 RDH5 SLC25A14 MTUS1 YAP1 TOB1 B3GNT1 ARHGEF17 ZBTB8A EFNA4 FGFR1 CKAP4 TCTN3 OPN3 BOD1 IL17RA BSG TIGAR FGFRL1
RPS15 ZBED5 PXN PHPT1 SPATA7 KLF6 ANKRD26 HIP1R APBB2 ARHGAP26 GOLGA6L9 SANBR FBXO3 ITPR3 TSNAXIP1 DAPL1 RTL6 CRELD2 PMM1 KCTD11 AFDN NPC1 RHEB ZNHIT1 SNTA1
NUDT9 ZSWIM4 RHBDD2 FAM219A BBS12 COMMD9 RCN2 ATE1 PHKG1 PARD3 APP CMTM1 NTMT1 TM9SF1 RAPGEF1 CELSR1 UPK3B BTG1 UBE2H KLHL25 OSER1 KDM7A GSKIP FAF2 CCNQ
MFSD12 MTCP1 PRKRIP1 COG7 MAP2K2 MEX3D DNAJC25 PAIP1 PRKCA CHMP1B ZBTB21 CETN2 C5orf15 CDKL5 IFFO2 ZNF41 PIMREG IQCJ-SCHIP1 SYT7 ETV3L GAS2L3 CDC42EP1 GPC6 FAT1 LRP3
LRRC17 COL6A2 LIN7A PPIAL4A GARNL3 PCDHGA6 KLF4 KLF2 JAKMIP3 HDHD5 SMAD1 PPIAL4C HHAT RND3 SPTBN5 PCDHGB2 PCDHGB4 CPE LRATD2 STOX2 CARNS1 CCDC74A INPP5J AXIN2 FGF2
ECHDC2 TENM3 SCN8A RETREG1 CHDH WWC1 MFAP3L SH3RF3 TACC2 PTGER4 FGFR2 NAGS XKR9 CIMAP1B DDR1 PDZD4 LAMC2 ACVR1C GPR156 ZNF462 WFS1 WHRN C14orf132 SCG2 FAM167A
CPNE7 PCDHB14 TLE2 TLE6 PCDHB13 C1QL1 UBE2E2 LAMA3 LAMA4 HR NEURL2 FBN2 ZACN SCHIP1 B9D1 MXD4 KLC2 YIPF5 TBL2 MIOS DDR2 TRAPPC2L YKT6 SH3D19 UBXN11
TRIOBP MORN1 SULF2 RAB9A FAM227A TNFRSF10B PELI3 PRAG1 COQ4 HIBADH WASHC4 TEDC1 CNIH2 NIPSNAP1 GJC1 DBNDD1 TMEM208 CAMK2D SLF1 NDUFA11 ABHD17C USP31 WIPI2 TTC7A RUNDC1
POTEF QSOX2 TFE3 ALG14 ZNF506 BRCC3 FHIP1B TLE4 SYNPO ISCA2 BRI3 TCEA2 GAS6 EMP2 STARD3 COL27A1 UBQLN2 PPFIBP2 RAB40C DOCK9 FAM220A SDC3 CCDC22 ATP6AP1 LZTS3
MRPL55 TMED10 SBDS UBE2A LYRM1 CLIP1 AIFM2 NDUFS4 COPE ARMC5 CCDC157 INSR RPGRIP1L ITGA3 LTB4R2 CDIPT ADAP2 SETBP1 DAGLA NPTXR NT5C1B MAGED4B SPEF2 CXADR CEP112
AFAP1L2 LARGE1 CAMK2B S100A14 DKK3 PHLDA3 CCDC154 PCDHGB6 WFIKKN1 TMEM52 FZD8 RNF224 CARD11 EVC SGSH VPS37D POPDC3 KIF17 MADCAM1 CCR10 PROM2 ANK3 WDR86 DEMA1 GARIN1A
ZFYVE28 DAAM2 MAGED4 CCDC144NL ETNK2 SFMBT2 FSCN2 H4C16 MGARP SLC26A11 H2BC6 ARHGEF10L ADRB2 CCN6 CDH3 CYB5R2 FSIP2 PCDHGA10 OAS2 PCDHB15 CLDN5 GAS7 GUCY1A2 AR FHIP1A
SRPX TSPAN1 NEBL DPP4 DUSP8 TNNC1 ADGRG2 CADM1 TMEM254 TMEM259 B3GLCT C1orf122 AGRN EMC9 DEXI PCNX1 UMAD1 APBA3 PDZD11 IQCK GPKOW ZFP90 CDPF1 MMGT1 NKAP
EGLN1 GPR68 MYO1B PMM2 CRTC2 C1orf35 B3GALNT2 SPATS2L TMEM134 CYSRT1 IGSF8 ANKH ASB6 GPRIN1 WDR20 SDC1 CLK4 TMEM158 DUSP12 SHB HRAS ATMIN CARHSP1 UBXN6 CCZ1B
HAS3 POLDIP2 TMEM205 SPTAN1 PAWR CLTCL1 CSNK1G2 LANCL2 PSENEN SLC15A4 DIPK1A FAM177A1 FZD1 ZBTB46 JUN AP1S1 EIF4E3 BCL7C POLD2 TEAD3 ZNG1F SPATA33 KLC1 ABCA5 FOXO1
SIRT6 FAM131A PNRC1 ZNF213 ITFG1 KLHL7 CRABP2 HBP1 ZSWIM5 UBAP1L MYO10 FIS1 TMED4 FNDC5 BCL6 INO80E HERPUD1 UBTD2 RPL35 SRA1 TLE1 CFAP157 COQ7 C1orf198 SOX13
PMEPA1 FMNL2 ZNF532 RUFY2 TMEM161A CEP170B RPL10 TMEM203 BCAR3 CBY1 CPEB1 BOC ANKS1B PCSK5 TC2N MACROH2A2 CATSPERE POTEM CFAP69 CYP27A1 PLEKHN1 PCDHGA4 PCDHGA5 PDE2A PALM
PRSS8 KCNMA1 KIAA1549L RNF112 RND2 PCDHGB1 ROR1 CIMAP3 MGAT5B POTEG SLC8A1 TMEM121B GRIP1 GPRC5C WNT9A SLIT2 SEC16B RASGRF1 HRK PPP4R4 HACD4 P4HTM CFAP54 CAP2 DIO2
NMNAT2 MISP PRODH FBXO2 SPOCD1 PLCH2 COL16A1 SLC16A2 PERM1 CNTNAP3 PCDHB8 POPDC1 ADAMTS1 CILP2 CARD14 NAPSA INHBA TAS2R4 KBTBD11 ACTL8 PCDHB10 PTPRN2 AP3B2 CASKIN1 COXFA4L3
LRRC73 CCDC40 HSPA12A TMEM47 SLC2A9 BGN PCDHGA9 ARC ARPC1A MOCS1 CBX4 MAPK9 MYOF HCN3 SSR2 GRIN3A MAPK8IP1 CLTB FAM174A GDI1 FBLIM1 CLCN7 ANKIB1 TYW1 SMIM14
TTC13 IZUMO4 NDUFB2 SCNN1D HERPUD2 MOGS TNFAIP1 TTLL9 ANKRD54 TGFB3 GON7 DPH7 ZC3H14 NPIPB4 MRPS24 TMEM60 RASAL2 SLC2A4RG PARP16 SCML2 DENND5B CNEP1R1 CBX6 CCZ1 DNAJC30
UBFD1 MRPS2 SERPINB8 ECT2 PIGO TPK1 MED7 SLC35E4 MYO1E FARS2 NCS1 ABTB2 CYB5B ZC3H6 GPX3 SLC9A6 SHPK LRP1 POLR2J PDGFA RANBP10 POLR3F TOR1B NXPH4 LMAN2
SMURF1 RXRA LMF2 BBS9 SNAP47 GDPD3 CCDC126 CBX8 SIRPA TSSC4 UQCC4 PIK3C2B MYORG TFEB RAD23A NRP1 ADIPOR1 MAL2 NUBPL HUS1 CNTNAP1 PRX GFOD2 WDR19 FOXD4L3
ZSCAN25 TAB1 PLIN4 LSR SLC25A39 COL5A1 PAQR4 GRN CUL4B ATF3 GAREM1 PDIA4 ADO DUSP14 IFT43 URGCP TYSND1 ARHGAP12 CLDN12 GET4 PHKG2 CHCHD1 CLBA1 EDF1 CLSTN1
CDK5R1 SMAD7 TMTC2 PACS2 APC2 SH3BP4 SLC25A53 TGFBR3 FZR1 BLCAP ZNG1C TRAPPC14 LITAF FBXO44 NEB NBEA TNFRSF21 PLXNB1 UBE2D1 FBXO17 NKAIN1 CEND1 MEIS3 GPC4 EEF1A2
HSD11B2 SCN1B AFF3 GPR61 PLAC1 B4GALNT4 SLC4A3 ITGB6 SPRED3 CDK20 OCIAD2 EFHD1 ZNF141 SPATA6 HKDC1 DCLK2 EVA1A DLL1 EDN1 PHLDA2 DACT1 TFAP2C ERFE LAD1 GPER1
POTEI GXYLT2 GPBAR1 RADIL KCNH3 NSG1 MMP19 DNAH7 GPR179 SLC25A27 ADAMTS12 MARVELD3 ZNF879 FBXL16 HYDIN TUB FSCN3 SLC2A12 ARPIN ARHGEF16 KIAA0408 ZNF880 CDKN2B P4HA3 NCF2
PCDHB5 PRICKLE2 COBL ADAMTS9 FGF22 SOX9 ZNF287 TXNRD3 RNF150 KLF15 ABTB3 TNFRSF1B GRB7 MSX1 LZTS1 ZFP3 LRRC3 SAMD11 CLVS1 SYT12 SHROOM2 ELFN2 CASK ZNF485 BEST1
RETREG3 ALPK2 CD81 TSLIG3C SCAMP3 TAFAZZIN CDR2L GTPBP10 TRAPPC5 LINC01465 ANAPC2 LRR1 SMARCD3 IRS1 STUB1 MYO18A MAP3K13 LMTK2 FBXL18 SMYD2 POLN FAM81A LRRC27 EVI5L TANGO6
C16orf46 ZFAND2A RNF185 ACAP3 SLC39A6 ATP6V1D ZNG1E TMEM11 CRYBG1 F3 AP2A2 HARS2 APOO COMTD1 TMEM41B AMH PLEKHH3 RBM34 ATG12 FBXO28 CA12 TUBG2 CEP55 HINT1 GLG1
SLC35B3 TMEM138 YIF1A SLC6A8 APPL2 TMEM248 POP7 SRGAP3 MTMR1 AGAP7P LZTFL1 ASS1 BLOC1S2 TBC1D10B PRKCE ANKRD24 SLC31A2 NBPF15 ERRFI1 CKLF-CMTM1 PPDPF GOLGA6L19 SSR4 TRIP6 NDUFV2
SSPN CPSF4 VDAC2 TSPAN17 THOP1 GPR153 TAF7 ADAT1 CPT1C BORCS8 PITPNC1 H2BC21 EPHB2 COA6 DHRS4L2 NDUFB11 DEF8 FOXD4L6 CDC34 SVIL TMOD2 YY2 ALG2 SUN1 TMUB1
KLHL29 NCK2 LGALSL ZNG1B SLC35C1 INPP5E SMPD3 PPIAL4G SYNE2 LCMT1 FAM86B2 FAM86B1 CLPTM1L KDELR1 NPIPB5 GOLGA6L10 CIAO2B SLC38A7 HSBP1 STEEP1 COX19 CARM1 COQ6 KIAA1671 MCAT
CDKN1A DNAJB12 HEXIM2 DUSP16 FAM76A MC1R GPATCH2 ACTA2 POU5F1 VKORC1 WDR45 LPAR1 VMO1 MARK1 LSAMP YBX2 ADGRD1 SRSF12 SPEF1 LRRC19 SFRP1 PCDHGA8 CLMB SLC47A1 UGT8
AQP6 PLBD1 DNAH12 ARHGAP28 ACOX2 MATN3 JHY POTEJ GALNT16 CECR2 CRYBG2 IRX3 STEAP2 DPYSL4 NPTX1 TSHZ3 BMP4 PRDM12 CAMSAP3 SLC44A3 MCOLN3 PSCA KCNE1 TNS4 GNAO1
B3GALT5 INA H3C13 SEMA5A ZNF239 PNCK CACNA1A CCL5 ADTRP SIRPB1 LAMC3 CNTNAP3B CRACDL PCDHB3 ZNF665 CX3CL1 PPARG LRRTM2 MEGF6 CRYAB EDA LRGUK TMEM59L WSCD1 PCDHB11
MLPH S1PR3 AMZ1 TBX3 CCR7 CDKN2A ID4 WIPF3 NOXA1 PROM1 LAMA1 LY6K GRAP ANO1 ARHGEF35 TNNC2 RIPK4 SCUBE1 PRKCH CCDC121 DGCR6 BDH2 C5orf34 MRPL22 FAM185A
FBXO6 PEX6 LRWD1 CREB3 ANKRD44 ATP6V1G1 C19orf53 PPP1R37 CMC4 TMEM79 NDFIP2 CYP51A1 FHIP2A TCP11L2 HMG20B PSMG4 LMAN2L GUK1 MRPL9 FBXO33 SHROOM3 PLXNA2 PLPP1 IGBP1 SYAP1
TMEM258 FCGBP FBXO36 NDUFA2 TBC1D10A CCDC102A FASTK PRKAR1B EOLA1 CPM OSCP1 DNAAF5 ZEB1 RIC8A MBD3 SIAH1 TOLLIP H4C14 TMEM221 SNX18 SLC30A1 CHPF2 SERINC5 TK2 SPRED2
INTS1 BACH2 VPS25 IFNGR2 DTX4 ZNF839 QRICH2 KLF7 FNDC3B GPD1 SDHAF1 EOLA2 KDELR2 TOB2 ELK3 CCSER2 ARPC5L CARS1 SGSM3 ZFHX3 NUDT8 PPP4C ALG13 PIAS3 RTN4R
OSBPL10 MPPE1 BUD23 MRPL23 MAP3K9 HPS3 RGMB ZER1 ZNF703 LRFN3 NEK2 CPD APMAP KLHDC10 PSMB6 RHBDL1 ELOB RPL39 SMAD3 DNAJC10 IFT22 PSMB4 DYRK2 SPHK1 SBF2
NDUFS7 TESK1 ACOX3 WDR83OS SAMD8 FAT2 HBEGF WASL SCAPER DMPK RFTN2 INPP5A MVB12A PCDHGB3 PTPA ZXDB AIG1 TAP2 DTX2 RPL39L MBIP MOB2 TAF9B SUMF2 L3MBTL2
TMEM139 PPIA SLC39A13 RNF40 DLG3 MRPL54 SYT2 MKRN2OS HS6ST2 DNAAF11 ATRNL1 WNT7B JSRP1 PHETA2 KCNS3 NACAD APBA1 HGFAC CCDC3 MCIDAS CDRT15P3 CYP46A1 RASGEF1A ECM2 FAM47E
CDC50B TSPEAR-AS2 SLCO5A1 SLC67A1-AS FRMPD3 GREM1 SHBG KIF1A LOXL4 GPAT2 STK33 SDK1 SDK2 GALR2 B3GNT3 TMEM121 FAM106A DTNA PPIAL4D ZNF610 RPL3L WNK2 SNX7 SHC2 RRAD
BICC1 HES4 FOXA1 TINAGL1 CXXC4 PPARGC1A PNMA8A HNF4G COL10A1 SLPI IFNLR1 CFAP43 ZNF860 ZNF682 RASD2 DOK7 TMPRSS6 KRT81 PDE10A PRKAA2 HIVEP1 FAHD1 VAC14 VXN IL17D
ADCY9 IFT38 PPP1R13B NNAT MYDGF MICALL1 ISY1-RAB43 C19orf44 H4C15 SLC27A1 SLC38A1 PRKCSH SCARB2 GATB ACBD3 CEP89 PTCD1 NPC2 HEXB ORC5 NR1D2 CYTH3 HIVEP3 CPNE3 KAZALD1
GNPTG CCDC50 ARF5 RSPH10B DDHD1 TEAD1 PLOD3 CACTIN FITM2 LRIG1 IFT54 FAM156B CBX2 LSMEM1 FARP1 AGPAT3 BET1 PLCD3 UBA1 FBXW5 DNAJB9 CD46 BCAS4 SLC66A1 TMEM54
TBC1D3 ELP4 SDF2 SRCIN1 PODXL ARHGAP23 EXOC8 DYNC2I2 TTF1 C1orf56 SLC27A4 TRAF5 APLP1 BCL7B TRIM47 RELL1 CCDC107 ZNF821 MEX3C CYB5R1 MEGF9 EPAS1 RRAGB ZNF217 UQCC3
ECI1 ZMIZ2 PARD6G STX6 AURKAIP1 DECR2 MOSPD1 ZC3H12A CLCF1 BMP7 SPOCK1 CCND1 PPP1R14B SHROOM1 LYPLAL1 DCTN3 COL6A1 AS3MT CLDN23 STS ABLIM1 ZNF93 SLC25A24 MAPK7 ZC2HC1A
HSF2BP PSMC1 RHPN1 SBF1 MTX1 NKIRAS1 FAM156A BCAS2 CATSPER3 MVK GNB2 NCLN AKR7A3 HCFC1R1 STYXL1 MAPK8IP2 PALS2 LYRM4 MAFK UNC119B MBTPS1 SLC25A25 RPA3 SH3GLB2 NTPCR
LAMC1 PSMC3IP LRPAP1 EXD3 POGK AP5Z1 ENO4 UNC5C WNT10A MGP SERPINB5 C11orf42 ABLIM2 ADGRL3 FLRT3 LYPD1 LHX2 NTN3 RBM24 FANK1 ILDR2 RGCC PCDH10 IL1A SORCS2
RRH MUC13 CDH11 CDH13 TMEM204 IGFALS RTBDN CDHR5 ZNF365 EDNRB ELN WDR72 PDGFRL USHBP1 DAND5 JPH2 JPH1 GLTPD2 FAM182B MMP16 NPC1L1 PIEZO2 SPDEF IKBKE-AS1 TENM2
ZBTB32 KCNIP3 C9orf152 HAS2 SUSD4 MID2 KSR2 DNALI1 MUC5B DCDC1 ARK2C FAM241B PCDHB4 GFRA3 CFAP73 IL22RA1 ANKRD29 SYCP2L DNER MYO7B ATP6V1B1 SHC3 ERVMER34-1 CLDN9 SERTAD4
KCNG1 AMPH DMKN DISP3 TMEM178A GDF1 LARGE2 CYP39A1 ASB2 RGMA BCL11B RCAN2 KIF26A GOLM2 CDH24 POMT1 AKT1S1 ZNF713 ODR4 MYPOP SLC61A1 C1orf21 MAP2K1 TTYH1 KCTD1
SLC31A1 PTPDC1 PKP3 PEDS1 TENT4A SLC9A8 NAV2 ST3GAL6 CDK16 PLAU DNLZ MAD2L2 SETD9 DDX49 SPATA25 TUBG1 TMEM231 MPZL1 LASP1 MAGEF1 PEG10 SEC14L2 TMED9 FKBP3 SETD6
TGIF1 MTCH2 SLC41A2 UPP1 LRRC8A SELENOO CTXN1 DUSP1 FBXO32 EFCAB5 TLL2 PIK3C2A ATP6V1C2 DENND1A TMEM209 SIVA1 BBOF1 ARFGEF3 TRIM16 SLC35A2 CYTH1 AMIGO1 CEP120 KREMEN2 PCDHGC3
BOLA1 KRT10 MGST3 SLC12A4 FBXO38 CCDC186 EPB41L1 HCN2 RSPRY1 UCKL1 LOX SLC25A16 TTPAL ZNF714 SCAMP4 SAMD4B PTP4A1 RPS6KA2 SLC36A1 PKD1 NBPF9 ATP6V0C TSG101 NR2C2AP HIGD2A
HMGXB3 DENND2B GOT1 MAN1B1 LSP1 RTRAF NAMPTP1 TMEM232 PDAP1 TBC1D3F CTNNAL1 FAM174C DAGLB SLC71A2 RPS4X PHTF2 DGCR2 TGFA KIAA2013 LGMN RANBP3 BPGM H4C5 TIGD3 MFSD8
MALSU1 ARFIP2 TJP3 TMEM18 MIEF2 DCUN1D3 PERP TMEM106B LONP2 MPG IARS2 TSEN34 STX1A CA14 ITPKC CNPY4 FGD1 GPR39 CERCAM NFKB2 H2BC26 ACSS3 PCSK9 SERPINB2 PDPN
PLAC9 DLX3 KLC3 ISLR ZNF626 SALL4 PHYHIP EFCAB6 TPRG1 CSF2RA AKR1B10 SULF1 FNDC8 LRRC4B EBF1 FAM78B HCAR2 HCAR1 RTN4RL1 SLC34A3 NCKAP5 HUNK PITX2 EYA2 FXYD6
ZNF486 SCIN SGCD VEGFC BDNF CYP26A1 LRRC66 NUDT11 KCNE4 PRLR TNFRSF8 ADAMTSL1 ESPN ARSJ FBLN7 DRICH1 PPP1R1C TNFSF15 TMEM151A PDIA2 PRELP LYPD6B PLIN5 CELF4 ACTG2
COLEC11 ADAMTS2 ZNF501 HLX CCDC110 CLDN3 FIGN FAM124A ZIC5 GARIN5A BEST4 SYT13 SYT17 GATA6 GPR37L1 BDKRB2 DUSP9 TNFRSF11B ERVW-1 CACNG4 DENND2A CMTM2 FAM110C CPZ COXFA4
UXT GARIN2 N4BP1 CHPF PGP HECW2
